Rnf166
Mus musculus, miEAA, miRTarBase mature

microRNAs (6):
mmu-miR-200b-3p, mmu-miR-200c-3p, mmu-miR-344d-3p, mmu-miR-344e-3p, mmu-miR-410-3p, mmu-miR-429-3p
